carnitine O-acetyltransferase activity
Candida tropicalis MYA-3404, Gene Ontology annotations

Catalysis of the reaction: acetyl-CoA + carnitine = (R)-O-acetylcarnitine + CoA.

Identifier: GO:0004092
Parent terms: is a carnitine O-acyltransferase activity; is a O-acetyltransferase activity
Aspect: molecular function
Evidence codes: IEA electronic annotation

Genes annotated directly (1):
- CAT2 (carnitine O-acetyltransferase): enables, IEA
